regulation of skeletal muscle tissue regeneration
Homo sapiens, Gene Ontology annotations

Any process that modulates the frequency, rate or extent of skeletal muscle.

Identifier: GO:0043416
Parent terms: is a regulation of response to external stimulus; is a regulation of developmental growth; is a regulation of multicellular organismal development
Regulates: regulates skeletal muscle tissue regeneration
Child terms with annotated genes: regulation of satellite cell activation involved in skeletal muscle regeneration (2); positive regulation of skeletal muscle tissue regeneration (6); negative regulation of skeletal muscle tissue regeneration (2)
Aspect: biological process
Evidence codes: IEA electronic annotation; ISS sequence or structural similarity

Genes annotated directly (2):
- P2RX5 (purinergic receptor P2X 5): involved in, IEA
- SPAAR (small regulatory polypeptide of amino acid response): involved in, ISS; IEA

Further genes annotated to more specific terms (8):
- ABHD17A (abhydrolase domain containing 17A, depalmitoylase)
- CAPN3 (calpain 3)
- CD36 (CD36 molecule (CD36 blood group))
- IGF1 (insulin like growth factor 1)
- MAPK1 (mitogen-activated protein kinase 1)
- MYOZ1 (myozenin 1)
- PPARD (peroxisome proliferator activated receptor delta)
- SOX15 (SRY-box transcription factor 15)
